Organism: Homo sapiens
Source: miEAA, miRWalk GO mature

microRNAs (22):
- hsa-miR-21-5p
- hsa-miR-204-5p
- hsa-miR-423-5p
- hsa-miR-1-3p
- hsa-miR-31-5p
- hsa-miR-221-3p
- hsa-let-7b-5p
- hsa-miR-15b-5p
- hsa-miR-18a-3p
- hsa-miR-615-3p
- hsa-miR-26b-5p
- hsa-miR-30a-5p
- hsa-miR-335-5p
- hsa-let-7c-5p
- hsa-miR-484
- hsa-let-7a-5p
- hsa-miR-671-5p
- hsa-let-7f-5p
- hsa-miR-197-3p
- hsa-miR-1226-3p
- hsa-miR-142-3p
- hsa-miR-100-5p

microRNA set: GO0005388 calcium transporting atpase activity
